# i-AAA complex

Organism: Candida albicans SC5314
Source: Gene Ontology annotations
Aspect: cellular component
Evidence codes: IBA biological aspect of ancestor

Protease complex of the mitochondrial inner membrane whose catalytic residues lie on the intermembrane space side of the inner membrane; involved in mitochondrial protein turnover. Contains a subunit belonging to the AAA family of ATP-dependent metalloproteases.

Genes annotated directly (1):
- CAALFM_CR03860CA (uncharacterized protein): part of, IBA

Identifier: GO:0031942
Parent terms: is a inner mitochondrial membrane protein complex
